# negative regulation of long-term synaptic potentiation

Organism: Macaca mulatta
Source: Gene Ontology annotations
Aspect: biological process
Evidence codes: IBA biological aspect of ancestor; IEA electronic annotation

Any process that stops, prevents or reduces the frequency, rate or extent of long-term synaptic potentiation.

Genes annotated directly (1):
- AGER (advanced glycosylation end-product specific receptor): involved in, IEA; IBA

Genes annotated directly: involved in, IEA (6):
- PTN (pleiotrophin)
- APOE (apolipoprotein E)
- APP (amyloid beta precursor protein)
- FXR1 (FMR1 autosomal homolog 1)
- EPHA4 (EPH receptor A4)
- ABL1 (ABL proto-oncogene 1, non-receptor tyrosine kinase)

Identifier: GO:1900272
Synonyms: down regulation of long-term synaptic potentiation; down-regulation of long-term synaptic potentiation; downregulation of long-term synaptic potentiation
Parent terms: is a negative regulation of biological process; is a regulation of long-term synaptic potentiation
Regulates: negatively regulates long-term synaptic potentiation
